3-hydroxyanthranilate 3,4-dioxygenase activity
Aspergillus nidulans FGSC A4, Gene Ontology annotations

Catalysis of the reaction: 3-hydroxyanthranilate + O2 = cis,cis-2-amino-3-(3-oxoprop-1-enyl)but-2-enedioate + H+.

Identifier: GO:0000334
Parent terms: is a oxidoreductase activity, acting on single donors with incorporation of molecular oxygen, incorporation of two atoms of oxygen
Aspect: molecular function
Evidence codes: IBA biological aspect of ancestor; IEA electronic annotation

Genes annotated directly (1):
- BNA1: enables, IBA; IEA
